# eye disc anterior to the morphogenetic furrow

Organism: Drosophila melanogaster
Source: FlyEnrichr library Anatomy GeneRIF Predicted zscore
Set type: genes predicted for the term from their co-expression with genes already linked to it

Genes (11):
- N (Notch)
- ci (cubitus interruptus)
- shg (shotgun)
- ed (echinoid)
- Delta (delta)
- Doc2 (Dorsocross2)
- Inx3 (Innexin 3)
- chif (chiffon)
- zld (zelda)
- Bre1 (Bre1)
- Inx2 (Innexin 2)
